Pathway: Nilotinib Inhibition of BCR-ABL
Species: Rattus norvegicus
Database: PathWhiz, Enrichment Map gene sets
Identifier: PW032595
Note: members projected from human orthologs

Genes (17):
- Bad (BCL2-associated agonist of cell death)
- Bcl2l1 (Bcl2-like 1)
- Cbl (Cbl proto-oncogene)
- Cdkn1b (cyclin-dependent kinase inhibitor 1B)
- Crk (CRK proto-oncogene, adaptor protein)
- Crkl (CRK like proto-oncogene, adaptor protein)
- Gab2 (GRB2-associated binding protein 2)
- Grb2 (growth factor receptor bound protein 2)
- Jak2 (Janus kinase 2)
- Mdm2 (MDM2 proto-oncogene)
- Mtor (mechanistic target of rapamycin kinase)
- Myc (MYC proto-oncogene, bHLH transcription factor)
- Pik3r1 (phosphoinositide-3-kinase regulatory subunit 1)
- Skp2 (S-phase kinase associated protein 2)
- Sos1 (SOS Ras/Rac guanine nucleotide exchange factor 1)
- Stat5a (signal transducer and activator of transcription 5A)
- Tp53 (tumor protein p53)
